Organism: Mus musculus
Source: UniBind robust binding sites (part 7 of 9)
Method: ChIP-seq peaks with a well-placed motif match, within 1000 bases of a transcription start site; from most of the collection's experiments

Genes with a site, most supported first, continued:
Fam241b, Neurog3, Rufy2, Rtkn2, Mrln, Fam13c, ENSMUSG00000112566, Gm5779, Ggt1, Mmp11, Dip2a, ENSMUSG00000085468, Col6a1, ENSMUSG00000112773, ENSMUSG00000112612, Pofut2, Gm10941, Itgb2, Krtap10-33, Krtap12-1, Gm22394, Dnmt3l, ENSMUSG00000112652, ENSMUSG00000112224, Syde1,
ENSMUSG00000112021, C2cd4c, Gm47163, Polrmt, Fgf22, ENSMUSG00000111897, Cfd, Ap3d1, Gadd45b, Gng7, Snord37, ENSMUSG00000053603, Gm16104, 1500009L16Rik, ENSMUSG00000111478, ENSMUSG00000112451, ENSMUSG00000112479, Bpifc, Timp3, Gm48466, Gm16270, Ascl1, Sycp3, ENSMUSG00000065005, Slc5a8,
Nr1h4, Mir1931, Mir7211, Gm33543, ENSMUSG00000094523, Gm33782, Gm37631, Gm48884, Gm34921, Gm35722, Gm19233, Rassf9, Alx1, Lrriq1, Gm18040, Acss3, Gm29674, Nap1l1, ENSMUSG00000112706, Glipr1l1, Tph2, Tspan8, Cnot2, Lrrc10, Grip1,
Gm15910, ENSMUSG00000112846, Tbc1d30, Rassf3, Gm35696, Gm47726, Tafa2, Gm47837, Gm47862, Mir546, Stac3, Gm48815, Rdh16f2, Gm15905, Snord59a, Smarcc2, Mir8105, Myl6b, Tmem198b, Rdh5, Or9k7, Tespa1, Gm12735, Drg1, ENSMUSG00000088519,
ENSMUSG00000084170, Osm, Gm24958, ENSMUSG00000104880, H2az2, Gm22123, Igfbp1, Gm11992, Sun3, Gm11998, ENSMUSG00000103828, Gm12034, ENSMUSG00000096061, Vps54, Gm12045, ENSMUSG00000086439, Gm23514, ENSMUSG00000083990, Cpeb4, Snrnp25, Stk10, Gm12111, Slit3, Nudcd2, Hmmr,
Ccnjl, Adra1b, Il12b, Gm12159, Irgm1, ENSMUSG00000082116, Btnl9, ENSMUSG00000092894, ENSMUSG00000081934, Mapk9, ENSMUSG00000082545, Adamts2, ENSMUSG00000085564, Zfp879, Nhp2, N4bp3, D930048N14Rik, Skp1, Tcf7, Il13, ENSMUSG00000082271, Acsl6, Atox1, ENSMUSG00000086933, Or2t29,
Kcnj12, Epn2, Grap, ENSMUSG00000085748, Zfp286, ENSMUSG00000085532, Arhgap44, Mir6406, Ntn1, ENSMUSG00000088787, Aloxe3, Cntrob, Trappc1, Atp1b2, Sox15, Zbtb4, Ybx2, Gm12311, Rnasek, 4930544D05Rik, Gm12315, Eno3, Scimp, Nlrp1a, Pitpnm3,
Tekt1, Mir6338, Sgsm2, Tsr1, Rtn4rl1, Serpinf1, Ywhae, ENSMUSG00000077442, Sez6, Rab11fip4os1, Crlf3, Myo1d, Fndc8, Unc45bos, ENSMUSG00000111857, Slfn9, Slfn8, Mmp28, ENSMUSG00000081342, Lhx1, Ppm1d, Gm11479, Mir142b, Mir142, Gm11505,
Mks1, Mrps23, Nog, Cox11, Stxbp4, Lrrc59, Mrpl27, Eme1, Xylt2, Gm11542, Gm11541, Ppp1r9b, Igf2bp1, Gm29202, Hoxb7, Hoxb3os, Cisd3, Plxdc1, ENSMUSG00000098827, Gsdma2, Top2a, Krt20, Krtap4-8, Krtap31-1, Krt13,
ENSMUSG00000086163, ENSMUSG00000087265, Hap1, Gm12348, Klhl10, Hspb9, Atp6v0a1, Tubg2, Aoc3, Rnd2, Brca1, ENSMUSG00000065820, Ppy, Nags, ENSMUSG00000087339, Gm11627, Gjc1, Fam187a, Kif18b, Mir6931, Itgb3, Gm11624, Efcab3, Gm9910, Ace,
Kcnh6, Ftsj3, Psmc5, Icam2, Cep95, Ddx5, Gm11715, Gm11722, Mir6932, Gm11670, Gm11684, BC006965, Hid1, Itgb4, Mrpl38, ENSMUSG00000078586, Mgat5b, Snhg20, ENSMUSG00000088529, Mir6516, Afmid, Tk1, Timp2, Nptx1, Mir338,
Mir3065, Aatk, Gm11770, Actg1, 0610009L18Rik, Arhgdia, ENSMUSG00000102881, Myadml2, Myadml2os, Gm17178, Cybc1, Gm48512, ENSMUSG00000118499, 1700022H16Rik, Gm48792, Kcns3, 9530020I12Rik, Gm4804, Kcnf1, 5730507C01Rik, Ywhaq, Grhl1, 6030469F06Rik, 5430401H09Rik, Gm33308,
Gm24922, Gm16267, Hdac9, 9130015A21Rik, Gm29007, Gm34809, Gm47375, Lrrn3, ENSMUSG00000112258, Nova1, 1810007C17Rik, Npas3, Gm47552, Gm6218, ENSMUSG00000112348, Insm2, Foxa1, Gm24066, 9330151L19Rik, Gm49383, Cdkl1, ENSMUSG00000020992, Gm48747, Trim9, ENSMUSG00000112945,
ENSMUSG00000113302, Frmd6, ENSMUSG00000113900, Gm46355, Gm47556, Gm7985, Ppm1a, Mnat1, Trmt5, Hspa2, Ppp1r36, Fut8, ENSMUSG00000112150, ENSMUSG00000088822, Gm47767, Gm30025, Ttc9, Gm49654, Mlh3, Gm47901, Eif1ad4, Gm18827, Kcnk10, Eml5, Gm47138,
Gm48382, Rps6ka5, ENSMUSG00000082604, Gm36756, Fbln5, Ubr7, Gm20604, Gon7, Gm28051, ENSMUSG00000090185, Serpina1a, Serpina9, Serpina5, ENSMUSG00000091553, Serpina3g, Dicer1, Ak7, ENSMUSG00000097847, Evl, B830012L14Rik, Gm47187, Dio3, Gm17111, Mok, 4921507G05Rik,
Gm48405, Traf3, Exoc3l4, Aspg, ENSMUSG00000113231, 9230104M06Rik, Gm37976, ENSMUSG00000102535, Ighv1-63, ENSMUSG00000106420, Dync2i1, Akr1c13, Gm47450, ENSMUSG00000088442, Dip2c, Gm48870, Gm47826, Actn2, Gpr137b-ps, Gm18262, Inhba, Sfrp4, H1f5, ENSMUSG00000105433, Gm11333,
Hfe, H2ac4, ENSMUSG00000106203, H3c1, Slc17a1, Ripor2, Prl6a1, Mboat1, Agtr1a, ENSMUSG00000087276, Serpinb1a, Gm11382, Gm47662, Gm17084, Tubb2b, ENSMUSG00000088573, Fam217a, ENSMUSG00000113770, Gm48746, Ppp1r3g, Gm47711, Gm47730, ENSMUSG00000114866, ENSMUSG00000114491, Gm47067,
Gm48188, Gm15813, Rnf182, Cd83, Jarid2, ENSMUSG00000088189, Gm47448, Stmnd1, ENSMUSG00000114810, ENSMUSG00000097375, Gm37238, Phf2, ENSMUSG00000086889, Wnk2, Gm17611, LOC139441153, S1pr3, Shc3, Gm22806, Sema4d, Sfxn1, Simc1, Arl10, Slc34a1, F12,
Prr7, Mir6945, Tifab, Tgfbi, Spock1, 1700066J03Rik, Hnrnpk, Rmi1, ENSMUSG00000114208, Gm48384, Gm48396, Gm48397, Platr25, Fbp1, Gm47586, ENSMUSG00000089854, Zfp640, Zfp459, Zfp65, Ube2ql1, D030007L05Rik, Nkd2, Gm47470, Gpr150, Gm29318,
Cetn3, ENSMUSG00000097793, ENSMUSG00000050334, Ankrd34b, ENSMUSG00000090907, Fam151b, Gm15620, Gm47216, ENSMUSG00000114055, Gm48730, Iqgap2, Hexb, Gm21976, Gm35215, ENSMUSG00000103545, Naip2, Kdg4, Gm2534, Gm6211, ENSMUSG00000064455, Gm16416, Sgtb, Gm25631, Rnf180, Htr1a,
Lrrc70, Dimt1, Gm48684, ENSMUSG00000098836, ENSMUSG00000099323, Gm15286, Mier3, ENSMUSG00000085204, Slc38a9, Mtrex, Dhx29, Itga2, Gm10734, Parp8, Gm10732, Nim1k, ENSMUSG00000114369, Gm2897, Gm9602, Gm3411, ENSMUSG00000097148, Ptprg, Thoc7, Gm47797, Thrb,
Gm21738, ENSMUSG00000090660, Nid2, Gng2, Kcnk16, Cfap70, Myoz1, Gm37590, Gm47907, Gm47921, ENSMUSG00000104183, Il17rd, Ccdc66, ENSMUSG00000097002, Gm48005, Gm35281, Gm47414, Gm50467, Nek4, Tnnc1, Sema3g, ENSMUSG00000057606, Ogdhl, ENSMUSG00000115523, Gm15512,
Mapk8, Gm5460, Gm49032, Cdhr1, Gpr15lg, ENSMUSG00000114334, Gm17155, Gm37257, Gm48911, Gm48917, ENSMUSG00000114977, Dlgap5, 4930572G02Rik, Ap5m1, Exoc5, Rpl19-ps3, Ttc5, ENSMUSG00000115312, Rnase12, Slc39a2, Gm49256, Or5au1, Or10g1b, Trav9-2, Trav12-2,
Trav5-2, Trav13-2, Trav22, Mir686, Slc7a8, Slc22a17, Gm49130, ENSMUSG00000093452, Gm15932, Ripk3, Gm8971, Gm26440, Gm20430, Mtmr6, Sgcg, Kpna3, Spryd7, Fam167a, Xkr6, ENSMUSG00000090785, Gm26225, Fbxo16, Gulo, Trim35, 1700001G11Rik,
ENSMUSG00000114621, ENSMUSG00000114396, Rhobtb2, Gm49293, Gm49295, ENSMUSG00000115002, Gm4278, Gm23622, Serp2, Enox1, ENSMUSG00000115637, Gm4632, Gm48922, Pcdh9, ENSMUSG00000096444, Uchl3, Mycbp2, Rbm26, Gm48971, Gm48972, Dzip1, ENSMUSG00000115196, Mbnl2, ENSMUSG00000115835, ENSMUSG00000115408,
ENSMUSG00000100585, ENSMUSG00000114998, Egflam, Gm16029, Cplane1, Ranbp3l, Agxt2, Gm5144, 1810049J17Rik, Cdh9, ENSMUSG00000095678, Cdh18, ENSMUSG00000051237, ENSMUSG00000115161, Cmbl, ENSMUSG00000115589, Cpq, 4930592A05Rik, Tspyl5, ENSMUSG00000089072, 9430069I07Rik, ENSMUSG00000115837, Gm48961, Fbxo43, ENSMUSG00000115811,
Gm34150, Gm49246, Pabpc1, ENSMUSG00000115547, Rims2, Zfpm2, Abra, Sybu, Aard, ENSMUSG00000115477, Mtss1, ENSMUSG00000098595, Gsdmc4, ENSMUSG00000116289, 1700012I11Rik, Mir151, Lynx1, ENSMUSG00000100287, Ly6g, ENSMUSG00000099034, Rhpn1, Mafa, Gsdmd, BC024139, Cyc1,
Scrt1, Gm49413, Gm35933, ENSMUSG00000116413, Apol10c-ps, Gm22107, Cacng2, ENSMUSG00000092375, Pvalb, Ncf4, Cimip4, Gm49481, Tmprss6, ENSMUSG00000068226, Cyth4, Lgals2, ENSMUSG00000084864, Pdxp, Nol12, H1f0, Gm49544, Baiap2l2, Csnk1e, Cby1, Nptxr,
Gm24204, Gm49512, Gm31462, L3mbtl2, Csdc2, Pheta2, n-R5s41, ENSMUSG00000116416, Ribc2, Smc1b, Gramd4, ENSMUSG00000086424, Cerk, Tafa5, Mir6393, Creld2, Alg12, Mapk12, Mapk11, Mir7118, Tymp, Cimap1b, Cpt1b, Syt10, ENSMUSG00000067870,
Yaf2, Zcrb1, Pphln1, Gm49445, Adamts20, Gm17546, Gm49172, ENSMUSG00000087397, Adcy6, Cacnb3, ENSMUSG00000115938, Gm49492, 1110013H19Rik, Galnt6, Slc4a8, Scn8a, Mir1941, Krt83, Gm49434, Gm36026, Gm24128, Hoxc13, Hoxc9, ENSMUSG00000102297, Gpr84,
Gtsf1, ENSMUSG00000085048, ENSMUSG00000084304, Gm15885, Vasn, Nudt16l1, Gm16861, Gm42477, Gm41414, Gm1600, Nubp1, Gm11172, ENSMUSG00000116274, ENSMUSG00000085732, 1700003L19Rik, Mir193b, ENSMUSG00000109857, Gm33155, Pdxdc1, ENSMUSG00000089207, Gm7748, Mzt2, ENSMUSG00000077350, Tmem191, Smpd4,
Scarf2, Tssk1, Rtn4r, Zdhhc8, Gm49776, Camk2n2, Chrd, Gm18769, Gm18770, 2510009E07Rik, Gm8130, Masp1, Gm45338, Gm49518, Trp63, Gm49404, Meltf, Senp5, Slc51a, Osbpl11, Muc13, Gm49600, Stxbp5l, Gpr156, ENSMUSG00000095395,
ENSMUSG00000105863, Poglut1, Gm15575, ENSMUSG00000095796, Retnla, ENSMUSG00000087066, Bbx, Zpld1, Mir5118, ENSMUSG00000116999, Abi3bp, Tmem45a, Gm15839, Tbc1d23, Col8a1, Gm49576, Or5k1b, Gm25986, Epha3, Gm49590, Ncam2, Cyyr1, Ltn1, Gm49708, Gm49709,
Mrps6, Slc5a3, Gm49711, ENSMUSG00000116964, Gm49722, Gm30695, Cldn14, Ripply3, Kcnj15, Serac1, Gtf2h5, ENSMUSG00000076038, Cep43, 1700010I14Rik, 6530411M01Rik, Tcte2, Gm49936, Thbs2, Phf10, ENSMUSG00000116851, Prdm9, Lix1, Gm5232, Zfp995, Zfp947,
6330415G19Rik, Casp16, Cldn9, 9530082P21Rik, Prss21, Caskin1, Hs3st6, Gm50022, Ccdc78, Metrn, Fbxl16, Rhbdl1, Pgap6, Mrpl28, Gm50275, Gm49793, Mir7217, Grm4, Bltp3a, Def6, Srpk1, Gm49868, Gm50016, ENSMUSG00000118382, Tff3,
Rsph1, U2af1, Cryaa, 2310015A16Rik, Ephx3, ENSMUSG00000084600, Gm50046, Pram1, Ring1, Mir219a-1, Gm26940, Mir219c, Col11a2, ENSMUSG00000092383, H2-Oa, Tap2, H2-Ab1, H2-Aa, H2-Eb1, ENSMUSG00000092415, Btnl2, ENSMUSG00000083522, Gpsm3, Tnxb, Vwa7,
Clic1, Mpig6b, Lst1, Lta, Mir6974, Gm25128, H2-Q1, H2-Q2, Sfta2, ENSMUSG00000093921, ENSMUSG00000092219, H2-T13, H2-T25, Gm20391, ENSMUSG00000092317, Trim39, ENSMUSG00000092460, Trim15, ENSMUSG00000090556, Ubd, Or1o3, ENSMUSG00000092556, Spats1, Drc5, Nfkbie,
Lrrc73, Bicral, ENSMUSG00000084572, Dazl, Satb1, Sult1c2, Zfp959, Chaf1a, Lrg1, Alkbh7, Dennd1c, Efna5, Tmem232, Ppp4r1, ENSMUSG00000117229, Gm47471, Ptprm, Lrrc30, Dlgap1, Spdya, Alk, Galnt14, Spast, Nlrc4, Ttc27,
Gm50020, Gpatch11, Qpct, Atl2, ENSMUSG00000117415, ENSMUSG00000088453, ENSMUSG00000117393, ENSMUSG00000098775, ENSMUSG00000117628, Pigf, Cript, 0610012D04Rik, Calm2, Gm26005, Kcnk12, Ston1, Gm49991, Gm10556, ENSMUSG00000117652, Gm18581, Gm35232, Lama3, ENSMUSG00000088342, Gm50093, Zfp521,
Kctd1, Cdh2, ENSMUSG00000117627, B4galt6, Klhl14, Ccdc178, ENSMUSG00000086287, Zscan30, Galnt1, Rmp24, Slc39a6, Elp2, Myo7b, Gypc, Stard4, Gm6052, Pkd2l2, Cdc25c, ENSMUSG00000097755, Gm50146, Gm50399, Nrg2, 3222401L13Rik, Pcdhga8, Gm37165,
Gm26672, Pcdhgc5, Arap3, ENSMUSG00000089983, Gm15333, Gm31019, Spink1, Spink6, Kcnn2, Cdo1, Snx24, Cd74, Pdgfrb, Csf1r, Ablim3, Htr4, Gm36368, Rps15-ps3, ENSMUSG00000117992, Gm50119, Gm9926, Gnal, ENSMUSG00000117891, Mc2r, Elac1,
Myo5b, Lipg, Gm23301, Gm26014, Slc14a1, Gm18978, Pard6g, Gm50292, Zfp236, Mir5112, Zfp516, Gm52988, Tshz1, Cndp1, Cbln2, Gm50404, Rttn, Mir6359, Pitpnm1, Top6bl, B4gat1, Gm50388, Tmem151a, Cnih2, 4930481A15Rik,
Fibp, Ctsw, Ltbp3, Mrpl49, Fau, Cdca5, Zfpl1, Cdc42bpg, Pygm, Nrxn2, Dnajc4, Slc22a28, Tex54, Polr2g, Uqcc3, Gm50343, ENSMUSG00000064032, Vwce, Pepf, Slc15a3, ENSMUSG00000118027, Tmem109, Ms4a10, Ms4a19, Gm28935,
Ms4a4a, Ms4a4c, Ms4a6c, Ms4a4d, ENSMUSG00000108947, Gm45115, ENSMUSG00000117699, Pcsk5, Trpm6, Mir1192, Smc5, Ptar1, Entrep1, Gm34432, Gm20616, Gm35438, Slc1a1, ENSMUSG00000117964, Mlana, Gm50266, ENSMUSG00000114443, Asah2, Lipk, Ch25h, Lipa,
Ifit1, Ifit1bl2, Tnks2, Aldh18a1, Gm16027, Tll2, Golga7b, Loxl4, Entpd7, Gm24400, Gm6951, Scd2, ENSMUSG00000100417, Gm50196, Trim8, Arl3, Sfxn2, Neurl1a, Gm50339, Stn1, Slk, Gm26085, Mir8090, 1700054A03Rik, Nrap,
Casp7, Gm32492, Adrb1, Pnliprp1, Emx2os, Prlhr, ENSMUSG00000095530, ENSMUSG00000105118, Prdx3, Gm37525, ENSMUSG00000086018, Bend7, Mcm10, ENSMUSG00000087485, Gm38386, Gm13219, ENSMUSG00000103570, Sfmbt2, Gm37343, Prkcq, ENSMUSG00000102196, Il2ra, ENSMUSG00000099246, Gm37126, Gm38257,
4930426L09Rik, Pip4k2a, Msrb2, Gm13348, Gm13343, Gm24670, Gad2, Gm13459, Gm13387, Cysrt1, Lrrc26, Sapcd2, Npdc1, Traf2, Obp2a, Lhx3, Snapc4, Gm13358, Egfl7, Dipk1b, Surf6, Med22, Rpl7a, Gm23969, Wdr5,
Col5a1, ENSMUSG00000085766, Fcnb, Ppp1r26, Gfi1b, Cfap77, 6530402F18Rik, Gm13402, ENSMUSG00000048316, Coq4, Trub2, Pkn3, Gm16323, Ier5l, Gm14487, 1700001O22Rik, Ncs1, ENSMUSG00000090157, Eeig1, Pip5kl1, ENSMUSG00000075405, Mir2861, Mir3960, Tor2a, ENSMUSG00000085397,
Ralgps1, Zbtb34, Stom, Ggta1, ENSMUSG00000081421, Gm35202, ENSMUSG00000098312, Lhx6, ENSMUSG00000085141, Gm44443, ENSMUSG00000082931, Olfml2a, Gm16523, Gm13511, Gm13504, Arhgap15, Gm13477, Orc4, Mbd5, Gm13491, Gm13522, Gm25489, Gm13544, Acvr1c, Gm13580,
Fap, ENSMUSG00000085029, Csrnp3, Lrp2, Klhl23, Gm13633, Metap1d, Dlx1, Dlx1as, Rapgef4, Chrna1os, Hoxd11, Hoxd8, ENSMUSG00000089015, Pde11a, Gm14463, Fam171b, Mir130a, Rtn4rl2, Rapsn, Pacsin3, Lrp4, Chrm4, Mir1955, Prdm11,
Alx4, ENSMUSG00000081476, Lrrc4c, Gm13905, ENSMUSG00000085417, Gm13885, Wt1, Them7, Rcn1, Mettl15, Scg5, G630016G05Rik, ENSMUSG00000086328, D330050G23Rik, Ankrd63, Ccdc32, ENSMUSG00000082369, Rtf1, Ltk, Rpap1, Mga, Pla2g4b, Ehd4, Pla2g4d, Ubr1,
Ckmt1, Gm22953, Serinc4, ENSMUSG00000081967, Spg11, B2m, Duoxa2, Duox2, Gm24409, Myef2, Cep152, Fgf7, Usp50, Adra2b, Kcnip3, Anapc1, Chchd5, Tgm3, Cpxm1, Ddrgk1, ENSMUSG00000089662, Hspa12b, Cdc25b, Pank2, Mir103-2,
Rassf2, Gm22245, Fermt1, ENSMUSG00000086650, Hao1, Gm36967, ENSMUSG00000085640, Flrt3, ENSMUSG00000086450, Kif16b, ENSMUSG00000092758, Nkx2-4, ENSMUSG00000098763, 9030622O22Rik, Napb, Cstdc2, Syndig1, ENSMUSG00000074737, Zfp442, ENSMUSG00000086407, E130215H24Rik, ENSMUSG00000084935, Defb36, Cox4i2, Foxs1,
Xkr7, Hck, Tspyl3, Plagl2, Bpifb4, ENSMUSG00000083732, Actl10, Rpl5-ps2, Itch, Gm17581, Procr, Mmp24, Cnbd2, Scand1, Gm14169, ENSMUSG00000084113, Rbl1, Tti1, Rprd1b, D630003M21Rik, Bpi, Snhg11, Gm24379, ENSMUSG00000094247, Chd6,
Gm45447, L3mbtl1, ENSMUSG00000096635, Ttpal, Ada, Tomm34, Rbpjl, Sdc4, Wfdc2, Gm11461, ENSMUSG00000084816, Gm11468, ENSMUSG00000083661, Ube2v1, Nfatc2, ENSMUSG00000085949, Tfap2c, Gm20490, Gnasas1, ENSMUSG00000098342, Gm14413, Gm14400, Gm14418, Zfp970, Zfp971,
Taf4, 4921531C22Rik, Lama5, B230312C02Rik, Slco4a1, Col9a3, Gm14339, Srms, ENSMUSG00000084033, Slc2a4rg-ps, Abhd16b, Tcea2, Zfhx4, Gm37647, Gm37421, ENSMUSG00000102834, ENSMUSG00000104092, Chmp4c, Lrrcc1, Ca2, Gm6321, Gm43674, ENSMUSG00000103293, Gm43345, Mecom,
ENSMUSG00000085702, ENSMUSG00000065361, ENSMUSG00000102505, Slc7a14, Gm37123, Gm37398, Fxr1, Gm43077, Sox2, ENSMUSG00000085655, ENSMUSG00000083388, ENSMUSG00000054779, 4930594O21Rik, ENSMUSG00000086181, Gm23796, 1700017G19Rik, Fundc2b, Gm38274, Gm31415, ENSMUSG00000104161, Gm42898, Gm42899, Gm42842, Tsc22d2, Med12l,
Gm43570, P2ry12, Aadacl2fm3, Kcnab1, Gm37330, Gm37685, 4921511C10Rik, Gm37892, Ctso, Sfrp2, Gm42812, Arhgef11, ENSMUSG00000093230, Ntrk1, Crabp2, Rhbg, Tmem79, Paqr6, Slc25a44, ENSMUSG00000103304, ENSMUSG00000104333, Syt11, ENSMUSG00000105204, ENSMUSG00000105654, Hcn3,
Gatad2b, Gm16048, Gm42674, Tchhl1, C2cd4d, Mrpl9, Oaz3, BC021767, ENSMUSG00000084846, Ctsk, Hmgb1-ps5, Gm43436, Anp32e, H3c15, Fcgr1, Ankrd35, Gphr, Gja5, Bcl9, Phgdh, Hsd3b1, ENSMUSG00000106227, Trim45, Ttf2, Vangl1,
ENSMUSG00000089916, Gm10964, Bcl2l15, Gm43065, Gm42702, Gm43260, Gm43585, Gm29560, Ppm1j, Rhoc, Kcnd3, Kcnd3os, Gm43331, ENSMUSG00000074344, Chil3, Gm38271, Gstm3, Cyb561d1, Celsr2, Gm43097, Gm9889, Vcam1, Gm43109, Gm42892, 4930455H04Rik,
Plppr4, ENSMUSG00000093054, ENSMUSG00000102729, ENSMUSG00000084674, ENSMUSG00000106455, Abca4, Gm4610, Arsj, Gm16958, Fam241a, Gm28543, 6330410L21Rik, Casp6, Gm43524, Gm43350, Dkk2, Npnt, 4930539C22Rik, Gm42822, ENSMUSG00000105427, Dnajb14, Gm43691, 4930579F01Rik, Stpg2, Gm6214,
Bmpr1b, ENSMUSG00000105811, ENSMUSG00000106361, Col24a1, 2410004B18Rik, Syde2, Lpar3, Ssx2ip, Dnase2b, ENSMUSG00000105797, Gm42949, Negr1, ENSMUSG00000085084, ENSMUSG00000102322, Wls, Mos, ENSMUSG00000086052, Tox, Clvs1, ENSMUSG00000083025, Trp53inp1, Virma, Rbm12b1, Runx1t1, Gm11850,
Manea, Gm11915, Bach2os, ENSMUSG00000082649, Cfap206, Ubap1, Gm12406, Dnajb5, Fancg, Rusc2, Ca9, Hrct1, Ccin, Melk, Frmpd1, Gm829, ENSMUSG00000087383, ENSMUSG00000082242, Anks6, Galnt12, Cavin4, ENSMUSG00000080850, ENSMUSG00000081770, Acnat1, 4930522O17Rik,
Mexis, Tal2, n-R5s185, ENSMUSG00000081504, Svep1, Gm12543, Mup7, ENSMUSG00000073840, Mup-ps10, ENSMUSG00000081755, Prpf4, Cdc26, Wdr31, Bspry, Ambp, Akna, Whrn, Gm11403, Gm11266, ENSMUSG00000084851, ENSMUSG00000080793, Gm12421, Sh3gl2, ENSMUSG00000093065, Ifnb1,
Ifna9, ENSMUSG00000073809, Gm13286, ENSMUSG00000086074, Gm49890, Cdkn2a, Dmrta1, Tek, Cyp2j11, Kank4, I0C0044D17Rik, Gm12852, ENSMUSG00000092763, Alg6, E130102H24Rik, Gm24869, C8a, Gm37253, Usp24, Cyb5rl, Mrpl37, 4930407G08Rik, Rab3b, Dmrta2, ENSMUSG00000085256,
Spata6, Slc5a9, Foxe3, Gm12833, ENSMUSG00000082592, Rpl36-ps8, Urod, Rps8, Snord55, Dph2, 2610528J11Rik, Mir1957a, Gm12868, Svbp, Gm12898, Guca2b, Zmpste24, Gm22154, Inpp5b, Maneal, Meaf6, Gm12932, Gm25323, Adprs, Zmym4,
Dlgap3, 1700086P04Rik, Hpca, Gm15906, Nhsl3, Sync, Tssk3, Fam229a, Gm12979, Marcksl1, Mir7016, Tmem39b, Sdc3, Laptm5, ENSMUSG00000078531, Gm42321, ENSMUSG00000084869, Oprd1, Taf12, Rab42, Themis2, ENSMUSG00000087911, Gm29942, Ubxn11, Catsper4,
Zfp593, Trim63, 1700021N21Rik, Selenon, ENSMUSG00000088179, Il22ra1, Pithd1, Eloa, Epha8, ENSMUSG00000092848, ENSMUSG00000093294, Ldlrad2, Hp1bp3, Otud3, Nbl1, Gm52956, Mrto4, Emc1, ENSMUSG00000087646, ENSMUSG00000086960, Gm13021, ENSMUSG00000086159, Gm13031, Gm13059, Kazn,
Pramel12, ENSMUSG00000082248, ENSMUSG00000093975, Zfp985, Plod1, Draxin, Disp3, Angptl7, Masp2, Gm15969, Rbp7, ENSMUSG00000086949, Clstn1, Tmem201, Slc2a5, ENSMUSG00000087094, ENSMUSG00000085787, Dnajc11, Gm13645, Gm13174, Wrap73, Tmem240, 1500002C15Rik, Ankrd65, Perm1,
ENSMUSG00000106658, Fam133b, Gtpbp10, Gm43219, Gm43478, Dbf4, Slc25a40, Abcb1a, Gm42686, Abcb4, Gm15611, Dmtf1, Sema3d, Dnd1-ps, Speer4e2, Cacna2d1, A630072M18Rik, Fgl2, Lrrc17, Armc10, Fbxl13, ENSMUSG00000081242, Gm16112, Gm16110, Orc5,
6030443J06Rik, ENSMUSG00000096832, Gm55902, Asic3, Asb10, Gm19088, Rbm33, Rnf32, Garem2, 3110082J24Rik, Cib4, Dpysl5, Mapre3, ENSMUSG00000106229, Trim54, Gpn1, ENSMUSG00000107142, Slc4a1ap, Supt7l, Gm43811, ENSMUSG00000107078, ENSMUSG00000107036, Gm2420, Maea, Gm43851,
Gm43458, Msantd1, ENSMUSG00000107307, Otop1, Zfp518b, Gm42552, Gm42551, Gm43022, Gm43181, Prom1, ENSMUSG00000072962, Tapt1, Gm42984, Gm43303, Slit2, ENSMUSG00000029089, Kcnip4, Sod3, Gm42481, Gm42639, Gm43721, ENSMUSG00000083100, Gm43628, Uchl1, Uchl1os,
Gm43281, Gm43282, Gm42737, Lrrc66, 1700019F05Rik, Rasl11b, ENSMUSG00000085657, Gm6116, Kit, Ugt2b36, Gm43086, Ereg, Gm19610, Cdkl2, Cxcl10, ENSMUSG00000106263, Gm42604, Gm43147, Gm33100, Cfap299, Gm11111, Gm17092, Gm15777, Ptpn13, Gm42620,
Gm15844, Gbp8, Gbp4, ENSMUSG00000106438, ENSMUSG00000099061, Gm29464, Gm22557, Gfi1, Gm43592, Gm15446, Gm35315, Gm15792, Gm42596, Crybb1, Gm43246, Gm42161, Cmklr1, 1700069L16Rik, Selplg, Dao, Foxn4, Trpv4, Gltp, 4930515G01Rik, Gm13829,
Gm13832, Gm3786, Ksr2, Gm9754, Sds, Trafd1, Gm42020, Gm42866, ENSMUSG00000104872, Cux2, Tctn1, Atp2a2, A930024E05Rik, Mir7032, Sbno1, ENSMUSG00000099144, Tctn2, Gm43756, Mmp17, Nipsnap2, Chchd2l2, Auts2, Rcc1l, B230377A18Rik, Ncf1,
ENSMUSG00000072576, ENSMUSG00000106691, Limk1, Mettl27, Stx1a, Mlxipl, Ccl24, Rhbdd2, Rasa4, Trip6, ENSMUSG00000106237, Pcolce, ENSMUSG00000105787, Azgp1, Gpc2, Stag3, Gm43720, Gm38232, 6330403L08Rik, Gm42424, Gm43704, Gm43338, Ttyh3, ENSMUSG00000084934, Mmd2,
ENSMUSG00000105714, ENSMUSG00000098039, Bhlha15, Gm15708, Nptx2, 4930573C15Rik, Usp12, ENSMUSG00000104845, Rasl11a, ENSMUSG00000107037, ENSMUSG00000106733, Gm15406, Alox5ap, Gm43152, Fry, ENSMUSG00000054622, Gm42906, ENSMUSG00000092806, Tfpi2, Casd1, Ppp1r9a, Pon1, Gm44250, Dync1i1, 1700019G24Rik,
Gm19272, C1galt1, Col28a1, Phf14, ENSMUSG00000098767, Gm26738, Cttnbp2, Lrrc4, Lep, Garin1b, Ccdc136, ENSMUSG00000092956, ENSMUSG00000104796, Kcp, ENSMUSG00000097137, Strip2, ENSMUSG00000082036, Rncr4, 1700012C14Rik, 1700012A03Rik, Exoc4, Lrguk, ENSMUSG00000060411, Gm13862, Wdr91,
Dgki, Clec5a, Trbv12-3, Zfp783, Atp6v0e2, 1700026J14Rik, Gm7932, Gm44764, Igf2bp3, Fam221a, Gm44109, Nfe2l3, Hoxa4, Hoxa7, ENSMUSG00000102373, Scrn1, Gm3279, Atoh1, Ndnf, Igkv12-47, Gm1070, Reep1, Gm29438, Tmsb10, Dnah6,
ENSMUSG00000108264, Dqx1, Tlx2, B230319C09Rik, Vax2, Gm28720, Gm43936, Gm44292, Mxd1, Gm44416, ENSMUSG00000107780, Gm44198, Gata2, Kbtbd12, Gm20426, Aldh1l1, Wnt7a, ENSMUSG00000108804, Gm45215, Gm44249, AY512915, Uba3, Gm20696, Eif4e3, Prok2,
Gm26748, Gm33201, 1700049E22Rik, ENSMUSG00000097834, ENSMUSG00000108076, Gm44169, Edem1, ENSMUSG00000044574, Srgap3, Gm44081, Camk1, Ttll3, Prrt3, Atp2b2, Syn2, ENSMUSG00000097486, Gm44157, ENSMUSG00000108204, H1f8, Plxnd1, ENSMUSG00000092625, Gm44103, Alox5, Mir7043, Gm6227,
Zfp239, ENSMUSG00000107791, Zfp9, Lrtm2, B4galnt3, Gm43916, Gm44014, Gm15856, Usp18, 1700063H04Rik, Aicda, Clec4a4, Clec4d, Gm18840, Gm15884, Gm20531, P3h3, Lag3, Cops7a, Gm44487, Cd9, Ntf3, Tigar, Ccnd2, Cracr2a,
Gm44056, Gm44420, Gm16186, Olr1, Klrd1, ENSMUSG00000107898, Bcl2l14, Gm44238, Gm44274, ENSMUSG00000082691, Eif4a3l1, Gm6728, Plekha5, Ldhb, Kcnj8, Sult6b2, ENSMUSG00000072677, Sox5os3, ENSMUSG00000087852, Gm43931, Gm44270, ENSMUSG00000107964, Pthlh, ENSMUSG00000063171, Tmtc1,
Gm23462, Bicd1, Gm29708, Lilra6, ENSMUSG00000083309, Gm15494, Zfp583, ENSMUSG00000109080, Zfp582, Or6z5, Zfp773, Rnf225, 1810019N24Rik, Lig1, Zswim9, Gtpbp4-ps1, Meis3, Npas1, Psg16, ENSMUSG00000074355, ENSMUSG00000086533, Ercc2, Klc3, A930016O22Rik, Gm23099,
Zfp296, Igsf23, Zfp93, Tescl, ENSMUSG00000108360, Rabac1, Grik5, Pou2f2, Cic, ENSMUSG00000108518, Ceacam2, Tgfb1, Cyp2s1, Gm46015, Cyp2a5, Gm50480, Rab4b, Ltbp4, Psmc4, Gm44710, Samd4b, Fbxo27, Gm44702, Map4k1, Eif3k,
Rasgrp4, Ggn, ENSMUSG00000100111, Gm17199, Tyrobp, Cox6b1, Gm44662, Gm10640, Scgb2b27, Wtip, Gm45096, Rhpn2, ENSMUSG00000108507, A230077H06Rik, Gm20449, Gm44818, Klk9, Klk1b7-ps, Klk1b1, Klk1b4, Gm26247, Kcnc3, ENSMUSG00000109491, Tead2, Bax,
ENSMUSG00000109632, Fut2, Gm45442, Gm45487, Kcnc1, Slc17a6, Gm38393, Snrpn, Snurf, Chrna7, Otud7a, 4930554H23Rik, 1810049I09Rik, Selenos, Gm45081, Lrrk1, Aldh1a3, Synm, Gm45102, 4833412C05Rik, Pgpep1l, Nr2f2, B130024G19Rik, ENSMUSG00000066697, Gm44688,
ENSMUSG00000108345, ENSMUSG00000108812, Chd2, Fam174b, ENSMUSG00000091890, AU020206, Hapln3, Kif7, Gm45203, Prc1, Ndufs6b, Tm6sf1, Hdgfl3, A530021J07Rik, ENSMUSG00000109341, Arnt2, Gm6230, Gm44751, Eed, Ccdc83, Dlg2, Ankrd42, Gm37008, Ddias, Prcp,
Gm44633, ENSMUSG00000108405, Aqp11, Myo7a, ENSMUSG00000055446, Uvrag, Gm18943, Mir139, Gm8523, Numa1, Or51r1, Or52k2, Gm45527, Trim12a, Gm15133, Or52w1, Fhip1b, Cnga4, Trim3, Nlrp10, Tmem9b, 4930431P19Rik, Irag1, Parva, ENSMUSG00000106046,
ENSMUSG00000109968, Spon1, Psma1, Calca, ENSMUSG00000084492, ENSMUSG00000108303, Itpripl2, Acsm2, Gm45792, Rexo5, Eri2, Ldaf1, ENSMUSG00000109445, Crym, Polr3e, Gm44901, Igsf6, Gga2, Chp2, Gm45847, Gm45846, Arhgap17, Gm44876, Gm17137, Gm45141,
Gm44855, Ypel3, ENSMUSG00000055323, Tbx6, Ppp4c, Fimp1, Gm21984, Cdipt, Cdiptos, ENSMUSG00000108760, Zfp689, B130055M24Rik, ENSMUSG00000099579, Gm39090, Prss53, Bckdk, Gm45205, Itgam, ENSMUSG00000108596, Itgax, Rgs10, ENSMUSG00000108626, Gm32884, Btbd16, Hmx3,
Bub3, Cpxm2, Gm15677, Chst15, Gm35147, Gm15582, ENSMUSG00000097595, Insyn2a, Gm6249, Tcerg1l, Cfap46, Paox, Or13a19, Zfp941, Pidd1, Pnpla2, Gm10575, Polr2l, Gm16982, Dusp8, ENSMUSG00000109958, ENSMUSG00000109592, Ifitm10, Ppfia1, Ano1,
Camsap3, Gm44776, Gm44789, ENSMUSG00000109258, ENSMUSG00000108847, Gm6524, A230072I06Rik, Rasa3, Kbtbd11, Gm22551, Xkr5, Spag11a, Gm6483, Ckap2, Ap3m2, ENSMUSG00000054822, Ank1, Ido2, ENSMUSG00000110148, Gm39147, Plpp5, Gm45251, Adgra2, Wrn, Purg,
Gm26978, Gm9951, Gm45349, Gm35021, Gm38414, ENSMUSG00000081316, 2810404M03Rik, Klkb1, ENSMUSG00000077499, ENSMUSG00000105754, Pdlim3, Gm45360, ENSMUSG00000110289, Gm45651, Msmo1, Gm45345, Marchf1, Nat1, ENSMUSG00000087266, Gm15656, Csgalnact1, Lzts1, ENSMUSG00000110514, Gm25661, ENSMUSG00000087408,
ENSMUSG00000110575, Ushbp1, Ano8, ENSMUSG00000110685, Zfp617, Zfp961, Fam32a, ENSMUSG00000083922, ENSMUSG00000093276, Hmgxb4, Nr3c2, Ednra, 1700092C02Rik, Rbmxl1, Gm8079, ENSMUSG00000094594, Gypa, Gm27048, Gm45823, Gm37352, Ier2, Rad23a, Prdx2, Thsd8, Best2,
Get3, Man2b1, Cks1brt, Siah1a, Gm27168, Gm45504, Sall1, ENSMUSG00000105321, Gm45290, ENSMUSG00000090778, ENSMUSG00000110216, ENSMUSG00000110304, ENSMUSG00000099664, Irx5, ENSMUSG00000080613, Gm45765, Gm7418, Adgrg5, Kifc3, Gm45892, Gm45887, ENSMUSG00000110642, Ces2b, Ces3b, Ces4a,
ENSMUSG00000064494, Tradd, Fbxl8, Fhod1, Slc9a5, Tppp3, Ripor1, Agrp, Gm5914, Carmil2, ENSMUSG00000060019, Utp4, Chtf8, Derpc, Terf2, Mir7075, Cyb5b, Nqo1, Zfhx3, ENSMUSG00000092671, ENSMUSG00000084808, Adat1, Wwox, ENSMUSG00000090217, Atmin,
Plcg2, Mphosph6, ENSMUSG00000074065, 1700016A09Rik, ENSMUSG00000097702, ENSMUSG00000104484, Jph3, Gm37497, Pabpn1l, Mir6396, Cbfa2t3, Drc4, Abcb10, Map10, Ntpcr, Mir101c, Gm19212, Izumo1r, Zfp26, Pin1, Icam5, ENSMUSG00000110915, Tmed1, Ccdc159, Tmem205,
Epor, Zfp810, Gm48796, Ntm, Tmem45b, Gm18820, Gm27163, Gm38217, 4930581F22Rik, ENSMUSG00000110774, Ddx25, Pus3, Ei24, Pknox2, Robo4, Or8n1-ps1, Vwa5a, Or10d1, Scn3b, ENSMUSG00000111189, Mir100, Gm48742, Gm48740, Gm30373, Gm20444,
Rnf26, Gm26737, Gm49380, Dpagt1, Vps11, Gm26306, Upk2, Ddx6, Kmt2a, ENSMUSG00000110773, Gm48719, Cep164, Apoa5, 4930448E22Rik, Gm47213, Rexo2, Nnmt, Tmprss5, Gm39336, Hoatz, Rab39a, Psma4, AY074887, Gm47887, Ube2q2,
Rcn2, Pstpip1, Gm36940, Ppcdc, Rpp25, Clk3, ENSMUSG00000097604, Pml, Insyn1, Gm47271, Myo9a, Senp8, Gm15507, Gm47676, Rplp1, Cln6, Gm47350, Igdcc4, Igdcc3, Ubap1l, ENSMUSG00000111092, Pif1, Pclaf, Snx22, Herc1,
ENSMUSG00000074232, Gm22145, Gm47047, M5C1000I18Rik, Anxa2, Gtf2a2, Myzap, Gm44503, Dnaaf4, Gm20509, Khdc3, Onecut1, Gm22938, Tinag, ENSMUSG00000098370, Gm47789, ENSMUSG00000111423, ENSMUSG00000087052, ENSMUSG00000111827, Lca5, Ube3d, Bcl2a1a, Bcl2a1b, Gm29094, Gm38091

Transcription factor: Nr3c1 (nuclear receptor subfamily 3, group C, member 1)
